Gene group: Cytochromes b561 (CYB561)
Species: Drosophila melanogaster
Database: FlyBase gene groups
Identifier: FBgg0001693
Parent terms: subgroup of Oxidoreductase-coupled translocases (TRNL-OXR); subgroup of Oxidoreduction-driven transmembrane transporters (OXRED-TMT); subgroup of Metal ion oxidoreductases (OXRMI)

Members (8):
CG10165 CG10337 CG1275 CG13077 CG13078 CG3592 CG8399 nemy
